Organism: Homo sapiens
Source: DisGeNET, all sources
Class: Neoplastic Process

Score below 0.1, mostly text-mined (9):
- PARP1 (poly(ADP-ribose) polymerase 1)
- CDK4 (cyclin dependent kinase 4)
- COL11A2 (collagen type XI alpha 2 chain)
- EGFR (epidermal growth factor receptor)
- PRMT1 (protein arginine methyltransferase 1)
- IDH1 (isocitrate dehydrogenase (NADP(+)) 1)
- MDM2 (MDM2 proto-oncogene)
- MYC (MYC proto-oncogene, bHLH transcription factor)
- TP53 (tumor protein p53)

Disease: Grade III Chondrosarcoma
UMLS: C4054891
